# negative regulation of adipose tissue development

Organism: Canis lupus familiaris
Source: Gene Ontology annotations
Aspect: biological process
Evidence codes: IEA electronic annotation

Any process that stops, prevents or reduces the frequency, rate or extent of adipose tissue development.

Genes annotated directly: involved in, IEA (4):
SPI1, KLF7, INHBE, POU4F2

Identifier: GO:1904178
Synonyms: down regulation of adipose tissue development; down-regulation of adipose tissue development; downregulation of adipose tissue development
Parent terms: is a negative regulation of developmental process; is a negative regulation of multicellular organismal process; is a regulation of adipose tissue development
Regulates: negatively regulates adipose tissue development
